Disease: spermatogenic failure 59
Species: Homo sapiens
Database: Alliance of Genome Resources disease annotations
Description: A spermatogenic failure that is characterized by male infertility due to nonobstructive azoospermia that has material basis in homozygous or compound heterozygous mutation in the TERB2 gene on chromosome 15q21.1.
Identifier: DOID:0112357
Synonyms: SPGF59
Parent terms: is a autosomal recessive disease; is a spermatogenic failure; is a azoospermia
Evidence codes: IAGP association of genotype and phenotype

Associated genes (1):
- TERB2 (telomere repeat binding bouquet formation protein 2): implicated, IAGP
